Organism: Drosophila melanogaster
Source: Alliance of Genome Resources disease annotations
Evidence codes: IEA electronic annotation

Associated genes (22):
- Cht7 (Chitinase 7): marker via orthology, IEA based on CHI3L1 (Hsa)
- Cht9 (Chitinase 9): marker via orthology, IEA based on CHI3L1 (Hsa)
- Idgf1 (Imaginal disc growth factor 1): marker via orthology, IEA based on CHI3L1 (Hsa)
- galectin (galectin): marker via orthology, IEA based on Lgals9l1 (Rno)
- Idgf3 (Imaginal disc growth factor 3): marker via orthology, IEA based on CHI3L1 (Hsa)
- Ace (Acetylcholine esterase): marker via orthology, IEA based on ACHE (Hsa), BCHE (Hsa)
- dl (dorsal): marker via orthology, IEA based on Rela (Rno)
- Dif (Dorsal-related immunity factor): marker via orthology, IEA based on Rela (Rno)
- Cht10 (Chitinase 10): marker via orthology, IEA based on CHI3L1 (Hsa)
- pll (pelle): implicated via orthology, IEA based on IRAK4 (Hsa)
- CG4757 (uncharacterized protein): marker via orthology, IEA based on ACHE (Hsa)
- CG9095 (uncharacterized protein): marker via orthology, IEA based on CD46 (Hsa)
- Spn27A (Serpin 27A): implicated via orthology, IEA based on SERPING1 (Hsa)
- Est-P (Esterase P): marker via orthology, IEA based on ACHE (Hsa)
- Jhedup (Juvenile hormone esterase duplication): marker via orthology, IEA based on ACHE (Hsa)
- Parp1 (Poly-(ADP-ribose) polymerase 1): implicated via orthology, IEA based on PARP1 (Hsa)
- Idgf5 (Imaginal disc growth factor 5): marker via orthology, IEA based on CHI3L1 (Hsa)
- Idgf2 (Imaginal disc growth factor 2): marker via orthology, IEA based on CHI3L1 (Hsa)
- Idgf6 (Imaginal disc growth factor 6): marker via orthology, IEA based on CHI3L1 (Hsa)
- Idgf4 (Imaginal disc growth factor 4): marker via orthology, IEA based on CHI3L1 (Hsa)
- CG13950 (uncharacterized protein): marker via orthology, IEA based on Lgals3 (Rno)
- Tace (tace): implicated via orthology, IEA based on Adam17 (Rno)

Further genes annotated to more specific terms (3):
Tehao, Tl, Toll-9

Disease: bacterial meningitis
A meningitis that has material basis in a bacterial infection.
Identifier: DOID:9470
Synonyms: bacterial meningitides
Parent terms: is a Central Nervous System Bacterial Infections; is a meningitis
Child terms with annotated genes: meningococcal meningitis (4)
